Disease: hypogonadotropic hypogonadism 26 with or without anosmia
Species: Homo sapiens
Database: GenCC gene-disease validity submissions
Identifier: MONDO:0030534

Genes (1):
- TCF12 (transcription factor 12): strong (autosomal dominant, Labcorp Genetics (formerly Invitae)) PMID:23354436 PMID:32620954; strong (autosomal dominant, PanelApp Australia) PMID:23354436 PMID:32620954
